# PMC9538974-JCB 202111137 TableS3.xlsx-AD16 EX527 Up Genes GO BP-Unnamed 29

Organism: Homo sapiens
Source: Enrichr library Rummagene signatures
Set type: gene sets mined from supplementary tables of open-access papers
Resource: https://rummagene.com/

Labelled up (15):
NEFL STAT3 NTRK2 RORA INHBA ABCA1 MDK PLCG1 MAP1B IRS2 MYO1C PDGFRB PTPRK NR2F2 SRF

Study: PMC9538974
